Organism: Drosophila melanogaster
Source: Alliance of Genome Resources disease annotations
Evidence codes: IEA electronic annotation

Associated genes (3):
- CG13133 (uncharacterized protein): implicated via orthology, IEA based on HSPB1 (Hsa)
- CG4461 (uncharacterized protein): implicated via orthology, IEA based on HSPB1 (Hsa)
- l(2)efl (lethal (2) essential for life): implicated via orthology, IEA based on HSPB1 (Hsa)

Disease: autosomal dominant distal hereditary motor neuronopathy 3
An autosomal dominant distal hereditary motor neuronopathy that has material basis in heterozygous mutation in the gene encoding heat-shock 27-kD protein-1 (HSPB1) on chromosome 7q11.23.
Identifier: DOID:0111207
Synonyms: DHMN2B; distal hereditary motor neuronopathy, Harding type IIB; distal hereditary motor neuronopathy type 2B; distal hereditary motor neuropathy, Harding type IIB; distal hereditary motor neuropathy type 2B; distal hereditary motor neuropathy, type IIB
Parent terms: is a autosomal dominant distal hereditary motor neuronopathy
